# hypohidrosis

Organism: Homo sapiens
Source: Rat Genome Database disease ontology annotations
Evidence codes: IAGP association of genotype and phenotype; ISO sequence orthology

A sweat gland disease that is characterized by reduced ability to sweat, has symptom hyperthermia and dry skin of affected areas, and has material basis in trauma to the sweat glands.

Genes annotated directly (38):
- JMJD1C (jumonji domain containing 1C): IAGP from ClinVar PMID:28492532
- PTPN11 (protein tyrosine phosphatase non-receptor type 11): IAGP from ClinVar PMID:11992261
- FBN2 (fibrillin 2): IAGP from ClinVar PMID:24033266; IAGP from ClinVar PMID:25741868
- OPA3 (outer mitochondrial membrane lipid metabolism regulator OPA3): IAGP from ClinVar PMID:25741868
- AQP5 (aquaporin 5): ISO PMID:11773623
- ACTA2 (actin alpha 2, smooth muscle): IAGP from ClinVar PMID:25741868
- SLC6A1 (solute carrier family 6 member 1): IAGP from ClinVar PMID:28492532
- DSP (desmoplakin): IAGP from ClinVar PMID:25741868
- NOTCH3 (notch receptor 3): IAGP from ClinVar PMID:26467025
- SCN4A (sodium voltage-gated channel alpha subunit 4): IAGP from ClinVar PMID:1310898
- YARS2 (tyrosyl-tRNA synthetase 2): IAGP from ClinVar PMID:25741868
- COL12A1 (collagen type XII alpha 1 chain): IAGP from ClinVar PMID:25741868
- ZAP70 (zeta chain of T cell receptor associated protein kinase 70): IAGP from ClinVar PMID:25741868
- SCN9A (sodium voltage-gated channel alpha subunit 9): IAGP from ClinVar PMID:19763161
- CFTR (CF transmembrane conductance regulator): IAGP from ClinVar PMID:11186891
- GNAS (GNAS complex locus): IAGP from ClinVar PMID:25741868
- TSPEAR (thrombospondin type laminin G domain and EAR repeats): IAGP from ClinVar PMID:24033266
- CHRNB2 (cholinergic receptor nicotinic beta 2 subunit): IAGP from ClinVar PMID:26467025
- MYLK (myosin light chain kinase): IAGP from ClinVar PMID:25741868
- TLK2 (tousled like kinase 2): IAGP from ClinVar PMID:28492532
- ZNF469 (zinc finger protein 469): IAGP from ClinVar PMID:28492532
- FBN1 (fibrillin 1): IAGP from ClinVar PMID:15062093
- SLC2A1 (solute carrier family 2 member 1): IAGP from ClinVar PMID:25741868
- TGFBR2 (transforming growth factor beta receptor 2): IAGP from ClinVar PMID:25741868
- SHANK3 (SH3 and multiple ankyrin repeat domains 3): IAGP from ClinVar PMID:25188300
- PLOD3 (procollagen-lysine,2-oxoglutarate 5-dioxygenase 3): IAGP from ClinVar PMID:28492532
- RUNX1 (RUNX family transcription factor 1): IAGP from ClinVar PMID:23753029
- EDA (ectodysplasin A): IAGP from ClinVar PMID:25741868
- FKRP (fukutin related protein): IAGP from ClinVar PMID:25741868
- HDAC8 (histone deacetylase 8): IAGP from ClinVar PMID:21320778
- MYO18B (myosin XVIIIB): IAGP from ClinVar PMID:25741868; IAGP from ClinVar PMID:28492532
- BICD2 (BICD cargo adaptor 2): IAGP from ClinVar PMID:28492532
- POLG (DNA polymerase gamma, catalytic subunit): IAGP from ClinVar PMID:15477547
- COL3A1 (collagen type III alpha 1 chain): IAGP from ClinVar; IAGP from ClinVar PMID:25741868
- PIGO (phosphatidylinositol glycan anchor biosynthesis class O): IAGP from ClinVar PMID:28492532
- ARSL (arylsulfatase L): IAGP from ClinVar PMID:17576681
- GFER (growth factor, augmenter of liver regeneration): IAGP from ClinVar PMID:25741868
- VPS13B (vacuolar protein sorting 13 homolog B): IAGP from ClinVar PMID:25741868

Genes annotated directly: IAGP from ClinVar (11):
- ALOXE3 (arachidonate epidermal lipoxygenase 3)
- ANK2 (ankyrin 2)
- ASH1L (ASH1 like histone lysine methyltransferase)
- COL5A1 (collagen type V alpha 1 chain)
- DEAF1 (DEAF1 transcription factor)
- ELOVL4 (ELOVL fatty acid elongase 4)
- HNRNPU (heterogeneous nuclear ribonucleoprotein U)
- HSPB1 (heat shock protein family B (small) member 1)
- PRKG1 (protein kinase cGMP-dependent 1)
- SREBF2 (sterol regulatory element binding transcription factor 2)
- TCF4 (transcription factor 4)

Further genes annotated to more specific terms (16):
- ALPK1 (alpha kinase 1)
- CST6 (cystatin E/M)
- EDAR (ectodysplasin A receptor)
- EDARADD (EDAR associated via death domain)
- FZD6 (frizzled class receptor 6)
- IKBKG (inhibitor of nuclear factor kappa B kinase regulatory subunit gamma)
- ITPR2 (inositol 1,4,5-trisphosphate receptor type 2)
- KDF1 (keratinocyte differentiation factor 1)
- KRT14 (keratin 14)
- LEF1 (lymphoid enhancer binding factor 1)
- LIG3 (DNA ligase 3)
- NFKBIA (NFKB inhibitor alpha)
- NTRK1 (neurotrophic receptor tyrosine kinase 1)
- PSTPIP1 (proline-serine-threonine phosphatase interacting protein 1)
- TGM1 (transglutaminase 1)
- TRAF6 (TNF receptor associated factor 6)

Identifier: DOID:11155
Synonyms: oligohidrosis
Parent terms: is a sweat gland disease
Child terms with annotated genes: Naegeli-Franceschetti-Jadassohn syndrome (1); anhidrosis (9); hypohidrotic ectodermal dysplasia (9)
